Organism: Homo sapiens
Source: Harmonizome dataset GWASdb SNP-Phenotype Associations
Set type: phenotype
Association: gene-phenotype associations by manual GWAS curation
Measurement: genetic association by data aggregation from genome-wide association and other genetic association studies

Genes (396):
TAS2R38, ADK, CACNA1S, HMGA2, RAD51B, MSRB3, IGF2BP1, BMP4, TEX14, PRH1-PRR4, CACNB2, OPN1SW, C14orf93, RBFOX1, LOC338667, RNF43, PROM1, DLEU7, EXOC2, TENM2, RPS6KA2, HSF5, DLGAP1, EDA, IGF2R,
PLPPR5, ITGA8, CSMD1, GRID1, LRP1B, PTPRT, GLT6D1, LYZL2, ABCG2, SKA2, CLEC5A, GABRP, PIP5K1B, CDKN3, ADAMTS3, RAB3C, TTLL12, AGK, ATXN7L1, DENND11, EDAR, SCUBE1, ADGRE1, NKAIN2, MPPED2,
BIRC5, THSD4, OTOF, TIMP2, SIDT1, NT5DC1, BOC, FBXO38, ABCB5, LBP, AAMP, WDR73, CES4A, RUNDC1, ROBO2, ELF4, UHRF2, RTEL1, PCDH9, ACTN2, CEP15, FRMD4A, ST20, CTNNA3, TBC1D1,
DYM, ERC2, ACTN1, IL17D, ROCK1P1, TCP11L1, SLC25A10, FHIT, ETNK2, ZNF579, KCNJ16, PSMA8, MAP3K7CL, CHST9, SCN2A, ERGIC1, CAMTA1, TGIF1, VAT1, OPCML, CAV2, NLGN1, CCDC13, LOC100132731, KDM4B,
NPAP1, HYCC1, MYO16, ABCA1, GRIK1, PVALB, NKAIN3, SCN9A, PPM1E, RAD51C, MTMR4, GPN1, KCNH1, THSD7B, APBB2, IQSEC1, FOXA1, HLA-DOA, FAM135B, HS6ST2, CDH13, SMURF2, PIK3C2G, MAP2, STARD8,
PBX1, DEGS2, GRIN2B, MAP3K9, ZHX3, EVA1A, ERBB2, GRM4, TSHR, LUZP2, AK9, OFCC1, GRM5, NOL4, PRKAG2, TMC3, PLCG1, MTSS1, GFRA1, SMTNL2, MUC4, PLLP, EVL, PPM1H, ANXA6,
SPACA3, RUNX3, PIK3R5, GRIK4, CDK13, TAS2R19, DIRC3, RFX1, LRRK2, ITPRID1, NDST4, BRCA1, DTX3L, APOLD1, WDR11, THBS4, ZBTB24, HIPK3, SIGLEC1, SAMSN1, HDAC4, TBC1D10C, MVB12B, SUGCT, COLEC12,
TRIM37, DPYD, P2RX4, TANC2, FAM162A, RASGRP3, TEAD1, MAPRE2, MYO5B, GABRB2, WDR33, CYP2J2, LINGO2, CPNE4, LINC03122, ZNF366, RRP1, LARP4B, SLC25A32, CRACD, NBR2, RASGEF1C, KIAA1549, DAB1, SEZ6L,
NBR1, MUC20, GPR39, H4C8, KATNBL1, NUGGC, RYR1, ZFHX3, SNX8, TBXAS1, SSBP3, AGPAT3, CDYL2, CSTF3, SCHIP1, ZNF618, NEDD9, EPHB2, KCNA5, TNIP3, CREB5, ATP2B2, MTX2, SPATS2L, PDGFD,
PLXDC2, TOP1, MATR3, AUTS2, MRPL13, NAALADL2, AP4S1, PRUNE2, ERBB4, CEP128, LINC00518, NOX4, XYLT1, SPNS3, KSR2, NPAS3, KIF26B, ABTB2, ADAM33, HPSE2, DAAM2, PLS1, CD36, KCNMA1, LOC400794,
CCDC150, LRRC32, MTA1, LSM4, IKBKE, TNFRSF8, NEGR1, NRG3, CCDC172, PAK5, MCF2L2, TMEM123, COL25A1, MGAM, MAST4, PCSK5, PPP2R5E, SOX5, BARX1, SMOC1, FFAR4, NALCN, SMG6, AVEN, ROS1,
ZNF638, WWC3, ALPK2, SGCG, CABIN1, PDE6C, DHX32, NALF1, CTNND2, RORA, IFI35, C10orf105, FANK1, WDR1, RPL27, TLL2, GALNT18, TTC7A, DGKB, BCL2, CAMK1D, FLJ45831, SPOP, GLIS3, LHCGR,
TRABD, LOC643542, SMAD3, RBMS1, SRR, PDE4B, DDX39B, SLC36A1, ASTN2, MDGA2, EML1, ANKRD55, C14orf132, F2RL2, SLC22A1, SIM2, ATP10B, DTD1, ZDHHC21, CRIM1, LMBR1, RND2, GAREM1, SLIT3, MGMT,
MTMR3, BDKRB1, KCNMB2, ITPR2, DOCK8, TBC1D26, SWAP70, CHMP4C, STK32C, LRRC8D, PTPRG, CHAMP1, MEIS2, KIRREL3, CNTN4, ARHGEF5, PRPSAP2, ARID5B, TRAF3IP2, HSPA13, ITFG1, HYDIN, LOC100507391, BTN2A1, HEG1,
WNT9A, AHNAK, ZNF530, PARL, PHACTR2, BCAT1, ZCCHC17, SLC7A7, ADGRB2, SEC23B, SGIP1, ADCY10, SRGAP3, EML6, SHANK3, PIGW, SLC15A1, MTPAP, CDKN2B-AS1, TIAM1, ZNF385D, SYNPR, MYOM2, EFCAB6, CTNNA2,
LATS2, GUCY1A1, MARCHF1, ABCA9, ADORA1, ATP6V0A4, ATP6V1G2-DDX39B, LOC100505478, GABRG3, TTC39B, HLA-DQA1, LSAMP, KCNB2, FAM169BP, DEPDC7, SCLT1, MAGI2, DISC1, CYP4F2, SPMIP7, BMP6

Set: abnormality of the oral cavity
Abnormality of the oral cavity, i.e., the opening or hollow part of the mouth. (Human Phenotype Ontology, HP_0000163)
Link: http://jjwanglab.org/gwasdb/gwasdb2/gwasdb2/go_trait/HP:0000163
